# thrombospondin complex

Organism: Homo sapiens
Source: Gene Ontology annotations
Aspect: cellular component
Evidence codes: IEA electronic annotation; NAS non-traceable author statement; TAS traceable author statement

A homotrimeric or homopentameric glycoprotein that functions at the interface of the cell membrane and the extracellular matrix through its interactions with proteins and proteoglycans, such as collagens, integrins and fibronectin, to regulate matrix structure and cellular behaviour.

Genes annotated directly (5):
- THBS2 (thrombospondin 2): part of, TAS PMID:15094109; NAS PMID:18285447; IEA
- THBS1 (thrombospondin 1): part of, TAS PMID:15094109; NAS PMID:18285447; IEA
- THBS3 (thrombospondin 3): part of, TAS PMID:15094109; NAS PMID:18285447; IEA
- COMP (cartilage oligomeric matrix protein): part of, TAS PMID:15094109; NAS PMID:19276170; IEA
- THBS4 (thrombospondin 4): part of, TAS PMID:15094109; NAS PMID:15094115; IEA

Identifier: GO:1990341
Parent terms: is a extracellular protein-containing complex; part of non-collagenous component of interstitial matrix
